Curated Gene Ontology annotations of one organism
Evidence codes: ISS sequence or structural similarity

RNA-templated viral transcription (biological process, GO:0039696)
- L (RNA-directed RNA polymerase L): involved in, ISS
- N (Nucleoprotein): involved in, ISS

negative stranded viral RNA replication (biological process, GO:0039689)
- L: involved in, ISS
- N: involved in, ISS

Organism: Mammarenavirus latinum
